# Cul4A-RING E3 ubiquitin ligase complex

Organism: Candida albicans SC5314
Source: Gene Ontology annotations
Aspect: cellular component
Evidence codes: IBA biological aspect of ancestor

A ubiquitin ligase complex in which a cullin from the Cul4A subfamily and a RING domain protein form the catalytic core; substrate specificity is conferred by an adaptor protein.

Genes annotated directly (1):
- CAALFM_C302770CA (uncharacterized protein): part of, IBA

Identifier: GO:0031464
Synonyms: CDL4 complex; CRL4 complex; cullin-RING ligase 4A; DCX complex
Parent terms: is a Cul4-RING E3 ubiquitin ligase complex
